DEUP1 (Homo sapiens): relations recorded in curated interaction databases

DEUP1 interacts with AMPH (IntAct/BioGRID) [PMID 25416956]; ANXA13 (IntAct/BioGRID) [PMID 26186194, 28514442, 33961781]; ARL16 (IntAct/BioGRID) [PMID 32296183]; BRMS1L (IntAct/BioGRID) [PMID 25416956]; CCDC187 (BioGRID) [PMID 32296183]; CCDC57 (BioGRID) [PMID 24613305]; CCDC85B (IntAct/BioGRID/HPRD) [PMID 16189514]; CCHCR1 (IntAct/BioGRID) [PMID 24613305, 32296183]; CEP128 (BioGRID) [PMID 24613305]; CEP131 (BioGRID) [PMID 24613305]; CEP152 (BioGRID) [PMID 24613305]; CEP192 (BioGRID) [PMID 24613305]; CEP57 (IntAct/BioGRID) [PMID 32296183]; CEP63 (BioGRID) [PMID 24613305]; CEP85 (BioGRID) [PMID 24613305]; CSPP1 (BioGRID) [PMID 24613305]; DDIT4L (IntAct) [PMID 32296183]; DGCR6 (BioGRID) [PMID 24722188]; DGCR6L (IntAct/BioGRID) [PMID 25416956, 32296183]; DGKH (IntAct/BioGRID) [PMID 26186194, 28514442, 33961781]; DTNB (IntAct/BioGRID) [PMID 32296183]; ESRRG (IntAct/BioGRID) [PMID 25416956, 32296183]; EXOC5 (IntAct/BioGRID) [PMID 25416956, 32296183]; FAAP100 (IntAct/BioGRID) [PMID 26186194, 28514442]; FAM50B (IntAct/BioGRID) [PMID 32296183].
DEUP1 interacts with FBF1 (IntAct/BioGRID) [PMID 25416956]; FBXW8 (BioGRID) [PMID 31343991]; FOXA1 (BioGRID) [PMID 27926873]; GEM (IntAct/BioGRID) [PMID 25416956]; GOLGA2 (IntAct/BioGRID) [PMID 25416956]; GOLGA3 (IntAct/BioGRID) [PMID 26186194, 28514442, 33961781]; HAUS8 (IntAct/BioGRID) [PMID 32296183]; HGS (BioGRID) [PMID 26871637]; HIP1 (IntAct/BioGRID) [PMID 26186194, 28514442, 33961781]; HTT (IntAct) [PMID 32814053]; IFIT3 (IntAct/BioGRID/HPRD) [PMID 16189514, 25416956]; IFT20 (IntAct/BioGRID) [PMID 24613305, 25416956, 26186194, 28514442, 33961781]; ING5 (IntAct/BioGRID) [PMID 25416956]; JUN (IntAct/BioGRID) [PMID 26186194, 28514442, 33961781]; KCTD9 (IntAct/BioGRID) [PMID 32296183]; KIAA1671 (BioGRID) [PMID 24613305]; KIFC3 (IntAct/BioGRID) [PMID 25416956, 32296183]; KNSTRN (IntAct/BioGRID) [PMID 26186194, 28514442, 33961781]; KRT15 (IntAct/BioGRID) [PMID 25416956]; KRT28 (IntAct/BioGRID) [PMID 32296183]; KRT3 (IntAct/BioGRID) [PMID 32296183]; LNX1 (IntAct/BioGRID) [PMID 32296183]; MAFF (IntAct/BioGRID) [PMID 26186194, 28514442, 33961781]; MAFG (IntAct/BioGRID) [PMID 26186194, 28514442, 33961781]; MAGED1 (BioGRID) [PMID 24613305].
DEUP1 interacts with MPHOSPH9 (BioGRID) [PMID 24613305]; NKTR (BioGRID) [PMID 24613305]; NTAQ1 (IntAct/BioGRID) [PMID 32296183]; OFD1 (BioGRID) [PMID 24613305]; PCNT (BioGRID) [PMID 24613305]; PIAS2 (IntAct/BioGRID) [PMID 32296183]; PPP1R13B (IntAct/BioGRID) [PMID 32296183]; PRP4K (BioGRID) [PMID 24613305]; RUNX1T1 (IntAct/BioGRID) [PMID 32296183]; SKIL (IntAct/BioGRID) [PMID 32296183]; SPAG5 (IntAct/BioGRID) [PMID 24613305, 26186194, 28514442, 33961781]; SUMO1 (IntAct/BioGRID) [PMID 25416956]; TBC1D22B (IntAct/BioGRID) [PMID 25416956, 29892012]; TFPT (IntAct/BioGRID) [PMID 25416956]; TRAF6 (IntAct/BioGRID) [PMID 26186194, 28514442, 33961781]; TRAF7 (IntAct/BioGRID) [PMID 26186194, 28514442, 33961781]; TRIM54 (IntAct/BioGRID) [PMID 25416956]; TUBG1 (BioGRID) [PMID 24613305]; TXLNA (IntAct/BioGRID) [PMID 25416956, 32296183]; TXLNB (IntAct/BioGRID) [PMID 25416956, 32296183]; USHBP1 (IntAct/BioGRID) [PMID 32296183]; ZFHX3 (IntAct/BioGRID) [PMID 32296183]; ZNF148 (IntAct/BioGRID) [PMID 25416956]; ZNF460 (IntAct/BioGRID) [PMID 25416956]; ZNF572 (IntAct/BioGRID) [PMID 25416956].
DEUP1 interacts with ZNF655 (IntAct/BioGRID) [PMID 32296183]; ZNF835 (IntAct/BioGRID) [PMID 32296183]; ZRANB1 (BioGRID) [PMID 35944360].